PHENYLACETIC ACID
Homo sapiens, DSigDB

Evidence: text mining of abstracts

Genes named with it (2):
- PON2 (paraoxonase 2): PMID 19685420, 22811365, 21118365, 20541733, 24568579, 20144068
- KAT5 (lysine acetyltransferase 5): PMID 20144068, 22030834, 22659076, 23821382, 20228421, 22086792
